Organism: Saccharomyces cerevisiae S288C
Source: Gene Ontology annotations
Aspect: biological process
Evidence codes: IBA biological aspect of ancestor; IMP mutant phenotype

Genes annotated directly (2):
- DLD2 (D-lactate dehydrogenase): involved in, IMP PMID:26774271
- DLD1 (D-lactate dehydrogenase): involved in, IMP PMID:26774271; IMP PMID:8492799; IBA

GO term: lactate catabolic process
The chemical reactions and pathways resulting in the breakdown of lactate.
Identifier: GO:1903457
Synonyms: lactate breakdown; lactate catabolism; lactate degradation
Parent terms: is a lactate metabolic process; is a monocarboxylic acid catabolic process
